# asparagine-tRNA ligase activity

Organism: Candida albicans SC5314
Source: Gene Ontology annotations
Aspect: molecular function
Evidence codes: IBA biological aspect of ancestor

Catalysis of the reaction: L-asparagine + ATP + tRNA(Asn) = AMP + Asn-tRNA(Asn) + diphosphate + 2 H+.

Genes annotated directly (2):
- CAALFM_C703640CA (asparagine--tRNA ligase): enables, IBA
- DED81 (asparagine--tRNA ligase): enables, IBA

Identifier: GO:0004816
Synonyms: asparaginyl-tRNA synthetase activity
Parent terms: is a aminoacyl-tRNA ligase activity
